Organism: Homo sapiens
Source: Enrichr library PFOCR Pathways 2023
Set type: genes read from a pathway figure of a published paper
Resource: https://pfocr.wikipathways.org/

Genes (9):
APC, IRF2BP2, MTOR, GSK3B, CDC42, KDM6B, DAZAP2, DAAM1, ARID1B

Gene list: PMC6811524 F5
Study: PMC6811524
